# Scp, Neural crest

Organism: Danio rerio
Source: singleCellBase
Tissue: Neural crest

Markers, PMID 31140974 (2):
- negr1 (neuronal growth regulator 1)
- pou3f1 (POU class 3 homeobox 1)

Papers: Thyroid hormone regulates distinct paths to maturation in pigment cell lineages
